regulation of integrin-mediated signaling pathway
Homo sapiens, Harmonizome dataset GO Biological Process Annotations 2025

Any process that modulates the frequency, rate or extent of integrin-mediated signaling pathway. (Gene Ontology, GO_2001044)

Link: http://amigo.geneontology.org/amigo/term/GO:2001044
Set type: biological process
Association: gene-biological process associations from curated gene annotations
Measurement: association by literature curation

Genes (19):
CD177, LIMS2, CD63, PHACTR4, TIMP1, LOXL3, LAMA2, LAMA1, PGAP1, FLNA, SLC2A10, PRKD1, LAMC1, NID1, LMNB2, LIMS1, ITGB1BP1, LAMB1, EMP2
